Organism: Homo sapiens
Source: Harmonizome dataset NURSA Protein Complexes
Set type: protein complex
Association: protein-protein complex associations by identification of protein in complex recovered using IP-MS
Measurement: protein complex by immuno-precipitation followed by mass spectrometry

Genes (268):
ABCF2, ACTB, ACTC1, ACTL6A, ALYREF, API5, APTX, ARHGAP5, ARHGDIG, AZGP1, BACC1, BRIX1, BTG3, CALU, CAPZA1, CAPZA2, CAPZB, CASP14, CDC5L, CDSN, CETN2, CIT, CLPX, CNOT1, CNOT10,
CNOT11, CNOT12, CNOT2, CNOT3, CNOT6, CNOT6L, CNOT7, CNOT8, CNOT9, COPA, CSTA, CYFIP1, DCD, DDX17, DDX21, DDX3Y, DDX5, DDX50, DHX15, DHX9, DIDO1, DKC1, DLAT, DLST, DNAJA1,
DSG1, DSP, DYNC1H1, EBNA1BP2, EEF1A1, EEF1A2, EEF1D, EIF4A2, EIF4A3, ELOB, EPM2AIP1, EXOSC10, EXOSC4, EXOSC5, EXOSC7, EXOSC8, FASN, FHL2, FIP1L1, GAR1, GATAD2A, GGNBP2, GLYR1, GPBP1L1, GTF3C2,
GTF3C4, H1-1, H1-10, H1-3, H2AC8, H2BC10, H4C16, HCFC1, HDAC1, HNRNPA0, HNRNPA1, HNRNPA2B1, HNRNPA3, HNRNPAB, HNRNPF, HNRNPH2, HNRNPK, HNRNPM, HNRNPR, HNRNPU, HP1BP3, HRNR, HSP90AA1, HSP90AB1, HSP90B1,
HSPA1B, HSPA1L, HSPA5, HSPA6, HSPA8, HSPA9, HSPB1, ILF2, ILF3, JUP, KARS1, KMT2A, KNOP1, LAS1L, LCN1, LMNA, LMNB1, LTF, LUC7L3, LYAR, LYZ, MATR3, MB, MDC1, MKI67,
MSANTD2, MVP, MYL6, NHP2, NMNAT1, NOP2, NOP56, NOP58, NPM1, NUCLEOLIN, NUMA1, OBI1, PAK1IP1, PCBP2, PDHB, PGAM5, PIP, PLRG1, POLDIP3, POLR1A, POLR1C, POLR1E, POLR1G, PRDX1, PRPF19,
PRPF4, PUF60, PWP2, RAD23B, RAVER1, RBBP4, RBM15, RBM23, RBM28, RBM39, RBMXL1, RCN1, RCOR1, RFC2, RFC3, RFC4, RFC5, RIF1, RPA1, RPL10A, RPL11, RPL12, RPL13, RPL14, RPL15,
RPL17P39, RPL18, RPL18A, RPL18P4, RPL19, RPL21, RPL22, RPL24, RPL27, RPL27A, RPL29, RPL3, RPL30, RPL31, RPL35, RPL4, RPL5, RPL6, RPL7, RPL7A, RPL8, RPL9, RPLP0, RPLP1, RPLP2,
RPS13, RPS14, RPS16, RPS19, RPS2, RPS25, RPS26, RPS27A, RPS3, RPS4X, RPS6, RPS7, RPS8, RPS9, RPSA, RSBN1L, RUVBL1, S100A9, SAR1A, SCAF11, SCAF4, SF3B3, SHMT1, SKP1, SMARCB1,
SMARCC2, SMARCD1, SMARCE1, SNRNP200, SNRPA1, SNRPE, SNU13, SQSTM1, SRP14, SRSF7, SYNCRIP, TAF4, TARDBP, TBK1, TBL1XR1, TBL3, TCOF1, TMPO, TNKS, TOP1, TOP1MT, TOP2A, TOP2B, TPR, TRIP13,
TUBA1B, TUBA3E, TUBB, TUBB4B, TUBB6, U2AF2, UGP2, USP39, VIM, WDR36, WDR5, XPC, XRCC5, XRCC6, YBX1, ZFR, ZHX1, ZNF326

Set: BL5778 (TNKS1BP1)
